Compound: PD135076
Species: Homo sapiens
Database: Probes & Drugs

Targets (4):
- TYK2 (tyrosine kinase 2): covalent
- JAK3 (Janus kinase 3): inhibitor; covalent; biochemical pActivity 7.54
- JAK1 (Janus kinase 1): covalent; biochemical pActivity 5.54
- JAK2 (Janus kinase 2): covalent
